SynGO 2024
Organism: Homo sapiens
Source: Enrichr
Each entry lists genes with a curated synaptic location or function.

Exocytic Insertion Of Neurotransmitter Receptor To Postsynaptic Membrane (GO:0098967) BP: SACM1L, SNAP23, SNAP47, STX3, STX4, VAMP2
Neurotransmitter Uptake (GO:0001504) BP: SLC1A6, SLC1A7, SLC6A11, SLC6A2, SLC6A3, SLC6A9
Presynaptic Actin Cytoskeleton Organization (GO:0099140) BP: ABI1, ABI2, ARHGEF7, DAAM1, PCLO, PFN2, SERPINB8, TLN2
Postsynaptic Endosome (GO:0098845) CC: AGAP1, CLSTN1, KIF21B, NOL3, NSG1, PIK3C3, SH3GL3
Regulation Of Synaptic Vesicle Fusion To Presynaptic Active Zone Membrane (GO:0031630) BP: CPLX1, CPLX2, CPLX3, RAB3A, VAMP1
Anchored Component Of Presynaptic Active Zone Membrane (GO:0099029) CC: CACNA2D1, CACNA2D2, CACNA2D3, CPLX3, FLOT2, NTM, NTNG1, NTNG2
Postsynaptic Density Membrane (GO:0098839) CC: ACTN2, ANP32E, IQSEC2, NOL3, PACSIN1, RGS9, TRAPPC4
Structural Constituent Of Postsynaptic Actin Cytoskeleton (GO:0098973) BP: ACTB, ACTG1, ACTN2, ACTN4, CAMK2B, DBNL
Regulation Of Postsynaptic Cytosolic Calcium Levels (GO:0099566) BP: FZD9, GRID2IP, MYO5A, SYNPO, WNT5A
Postsynaptic Specialization Assembly (GO:0098698) BP: CRK, CRKL, DOCK7, NLGN1, NLGN2, NLGN3, NTNG2
